Organism: Homo sapiens
Source: Harmonizome dataset COMPARTMENTS Text-mining Protein Localization Evidence Scores
Set type: cellular component
Association: protein-cellular component associations from automated text-mining of biomedical literature
Measurement: association by text-mining

Genes (142):
- CD79A (CD79a molecule)
- CD5 (CD5 molecule)
- CD19 (CD19 molecule)
- CD40 (CD40 molecule)
- CD22 (CD22 molecule)
- CD79B (CD79b molecule)
- CD38 (CD38 molecule)
- CD40LG (CD40 ligand)
- CD72 (CD72 molecule)
- CD4 (CD4 molecule)
- BCR (BCR activator of RhoGEF and GTPase)
- IL4 (interleukin 4)
- LYN (LYN proto-oncogene, Src family tyrosine kinase)
- MS4A1 (membrane spanning 4-domains A1)
- PAX5 (paired box 5)
- CCND1 (cyclin D1)
- THY1 (Thy-1 cell surface antigen)
- IL7 (interleukin 7)
- IGHV5-51 (immunoglobulin heavy variable 5-51)
- CD8B2 (CD8B family member 2)
- CRNN (cornulin)
- PRDM1 (PR/SET domain 1)
- CD27 (CD27 molecule)
- CMTM7 (CKLF like MARVEL transmembrane domain containing 7)
- GLYR1 (glyoxylate reductase 1 homolog)
- FCER2 (Fc epsilon receptor II)
- CD24 (CD24 molecule)
- IGHV4-39 (immunoglobulin heavy variable 4-39)
- SYK (spleen associated tyrosine kinase)
- FCRL5 (Fc receptor like 5)
- KLHL27 (kelch like family member 27)
- IL2 (interleukin 2)
- IGH (immunoglobulin heavy locus)
- SLC22A16 (solute carrier family 22 member 16)
- STAP2 (signal transducing adaptor family member 2)
- ADAMDEC1 (ADAM like decysin 1)
- CCDC112 (coiled-coil domain containing 112)
- PAX2 (paired box 2)
- PTPRC (protein tyrosine phosphatase receptor type C)
- CR2 (complement C3d receptor 2)
- CDR1 (cerebellar degeneration related 1)
- SPIC (Spi-C transcription factor)
- AICDA (activation induced cytidine deaminase)
- IGHV3-9 (immunoglobulin heavy variable 3-9)
- RAG2 (recombination activating 2)
- C8G (complement C8 gamma chain)
- IGLV7-43 (immunoglobulin lambda variable 7-43)
- CD69 (CD69 molecule)
- CD34 (CD34 molecule)
- IL5 (interleukin 5)
- NPB (neuropeptide B)
- PREB (prolactin regulatory element binding)
- TNFSF13B (TNF superfamily member 13b)
- CD37 (CD37 molecule)
- TFRC (transferrin receptor)
- IL1A (interleukin 1 alpha)
- TNFRSF13C (TNF receptor superfamily member 13C)
- TRAC (T cell receptor alpha constant)
- SPN (sialophorin)
- TREML1 (triggering receptor expressed on myeloid cells like 1)
- BTK (Bruton tyrosine kinase)
- TGFB1 (transforming growth factor beta 1)
- CD70 (CD70 molecule)
- C3 (complement C3)
- PPARGC1B (PPARG coactivator 1 beta)
- TNP1 (transition protein 1)
- CCND2 (cyclin D2)
- DNTT (DNA nucleotidylexotransferase)
- BLK (BLK proto-oncogene, Src family tyrosine kinase)
- B2M (beta-2-microglobulin)
- CD180 (CD180 molecule)
- ZFP36L1 (ZFP36 like 1 zinc finger CCCH-type)
- ALB (albumin)
- ITGAL (integrin subunit alpha L)
- LATS1 (large tumor suppressor kinase 1)
- SELL (selectin L)
- FYN (FYN proto-oncogene, Src family tyrosine kinase)
- KRTAP1-3 (keratin associated protein 1-3)
- GPR176 (G protein-coupled receptor 176)
- CR1 (complement C3b/C4b receptor 1 (Knops blood group))
- IRF4 (interferon regulatory factor 4)
- CD58 (CD58 molecule)
- LYZ (lysozyme)
- FASLG (Fas ligand)
- CD93 (CD93 molecule)
- FGR (FGR proto-oncogene, Src family tyrosine kinase)
- PDE9A (phosphodiesterase 9A)
- CXCL9 (C-X-C motif chemokine ligand 9)
- REL (REL proto-oncogene, NF-kB subunit)
- ITGAM (integrin subunit alpha M)
- FCGR2B (Fc gamma receptor IIb)
- KRTAP1-1 (keratin associated protein 1-1)
- CD6 (CD6 molecule)
- KRT84 (keratin 84)
- BCL6 (BCL6 transcription repressor)
- SLA (Src like adaptor)
- SPIB (Spi-B transcription factor)
- B3GAT1 (beta-1,3-glucuronyltransferase 1)
- ICAM1 (intercellular adhesion molecule 1)
- PHAX (phosphorylated adaptor for RNA export)
- XBP1 (X-box binding protein 1)
- CD74 (CD74 molecule)
- HIVEP3 (HIVEP zinc finger 3)
- HCLS1 (hematopoietic cell-specific Lyn substrate 1)
- LYVE1 (lymphatic vessel endothelial hyaluronan receptor 1)
- BACH2 (BACH transcriptional regulator 2)
- CD81 (CD81 molecule)
- IL13 (interleukin 13)
- LPO (lactoperoxidase)
- HP (haptoglobin)
- CCNG2 (cyclin G2)
- POU2AF1 (POU class 2 homeobox associating factor 1)
- HLA-DRB1 (major histocompatibility complex, class II, DR beta 1)
- OAT (ornithine aminotransferase)
- HPR (haptoglobin-related protein)
- CD1E (CD1e molecule)
- LCK (LCK proto-oncogene, Src family tyrosine kinase)
- BET1 (Bet1 golgi vesicular membrane trafficking protein)
- CSF2 (colony stimulating factor 2)
- XRCC6 (X-ray repair cross complementing 6)
- NCAM1 (neural cell adhesion molecule 1)
- PGM3 (phosphoglucomutase 3)
- DUSP5 (dual specificity phosphatase 5)
- SELENBP1 (selenium binding protein 1)
- ITGAX (integrin subunit alpha X)
- TMPO (thymopoietin)
- SLC35B2 (solute carrier family 35 member B2)
- CD1D (CD1d molecule)
- FUT4 (fucosyltransferase 4)
- CD8A (CD8 subunit alpha)
- BCL2 (BCL2 apoptosis regulator)
- NFKBIB (NFKB inhibitor beta)
- BCL2L1 (BCL2 like 1)
- TCL1A (TCL1 family AKT coactivator A)
- POLM (DNA polymerase mu)
- EGR1 (early growth response 1)
- HOPX (HOP homeobox)
- CCNG1 (cyclin G1)
- DCXR (dicarbonyl and L-xylulose reductase)
- SIGLEC10 (sialic acid binding Ig like lectin 10)
- UNK (unk zinc finger)
- IGBP1 (immunoglobulin binding protein 1)

Gene list: igm immunoglobulin complex
A protein complex composed of two identical immunoglobulin heavy chains of the IgM isotype and two identical immunoglobulin light chains, held together by disulfide bonds, and in its circulating form complexed with J chain in polymeric forms. An IgM immunoglobulin complex may be embedded in the plasma membrane or present in the extracellular space, in mucosal areas or other tissues, or circulating in the blood or lymph. (Gene Ontology, GO_0071753)
